# METHOXYVONE

Organism: Homo sapiens
Source: DGIdb

Targets (4):
- ATAD5 (ATPase family AAA domain containing 5): DTC
- CYP3A4 (cytochrome P450 family 3 subfamily A member 4): DTC
- SMN1 (survival of motor neuron 1, telomeric): DTC
- SMN2 (survival of motor neuron 2, centromeric): DTC
